# hyperkalemic periodic paralysis

Organism: Homo sapiens
Source: Rat Genome Database disease ontology annotations
Evidence codes: EXP inferred from experiment; IAGP association of genotype and phenotype; ISS sequence or structural similarity

An autosomal dominant familial disorder which presents in infancy or childhood and is characterized by episodes of weakness associated with hyperkalemia. During attacks, muscles of the lower extremities are initially affected, followed by the lower trunk and arms. Episodes last from 15-60 minutes and typically occur after a period of rest following exercise. A defect in skeletal muscle sodium channels has been identified as the cause of this condition. Normokalemic periodic paralysis is a closely related disorder marked by a lack of alterations in potassium levels during attacks of weakness. (Adams et al., Principles of Neurology, 6th ed, p1481)

Genes annotated directly (3):
- SCN4A (sodium voltage-gated channel alpha subunit 4): EXP from CTD PMID:1659948; IAGP from ClinVar; IAGP from OMIM; 61 more
- GH-LCR: IAGP from ClinVar PMID:10366610; IAGP from ClinVar PMID:11744749; IAGP from ClinVar PMID:15534250; 2 more
- CLCN1 (chloride voltage-gated channel 1): IAGP from ClinVar

Identifier: DOID:14451
Synonyms: adynamia episodica hereditaria; Adynamia Episodica Hereditaria with or without Myotonia; Familial Hyperkalemic Periodic Paralysis; Gamstorp Disease; Gamstorp Episodic Adynamy; HYPERKALEMIC PERIODIC PARALYSIS TYPE 1
Parent terms: is a familial periodic paralysis
